# spermidine synthase activity

Organism: Bos taurus
Source: Gene Ontology annotations
Aspect: molecular function
Evidence codes: IBA biological aspect of ancestor; IEA electronic annotation

Catalysis of the reaction: S-adenosylmethioninamine + putrescine = 5'-methylthioadenosine + spermidine.

Genes annotated directly (1):
- SRM (spermidine synthase): enables, IEA; IBA

Identifier: GO:0004766
Parent terms: is a transferase activity, transferring alkyl or aryl (other than methyl) groups
